# H3K27me3_Fetal Heart

Organism: Homo sapiens
Source: Harmonizome dataset Roadmap Epigenomics Histone Modification Site Profiles
Set type: histone modification site profile
Association: gene-histone modification site profile associations by modification of histone near gene in cell or tissue
Measurement: histone DNA-binding by ChIP-seq

Genes (379):
A1CF, ABCA6, ABCC3, ABI3BP, ACVRL1, ADAM12, ADARB2, ADCYAP1, ADM2, AKAIN1, ANGPT2, ANKRD55, AP1M2, APLP1, APOH, ARB2BP, ARL5C, ARPP21, ARRDC2, ARSI, ATP12A, ATP6V0A4, ATRNL1, ATXN8OS, B3GAT2,
B3GNT4, BCAT1, BMAL2, BMP8A, BMPR1B, BPIFA1, BRS3, C1orf87, C1QTNF4, C2orf72, C8orf34, CACNA1A, CALB2, CALML5, CALN1, CAMSAP3, CBLN1, CBLN4, CBY2, CCDC198, CCKBR, CCR2, CCR5, CD300A, CD38,
CD69, CDA, CDC42EP1, CDH18, CDX4, CFAP58, CFAP69, CFTR, CHD5, CHRNB2, CHST4, CLDN11, CLEC2L, CLEC4G, CLEC7A, CMTM2, CNGA3, CNMD, COL19A1, COL1A2, COL6A5, COMMD3, COMMD3-BMI1, CPA3, CPE,
CPT1C, CPXM2, CRABP1, CRHBP, CRISP2, CRYBB2, CRYGD, CTSV, CXCL12, CYGB, CYP4F22, CYYR1, DBX2, DCC, DDIT4L, DEGS2, DEUP1, DGKI, DGKK, DIO3OS, DKK1, DLEC1, DLG3, DOCK10, DOCK8-AS1,
DOK6, DRD4, DUOX1, DUOXA1, DUXA, EGFL6, EPHA3, ERICH3, ERN2, ERRFI1, ESM1, ETNPPL, ETV4, ETV7, FADS6, FAM131B, FAM135B, FAS, FBLL1, FBXO41, FCAMR, FEZF1, FGF11, FGF9, FMNL1,
FREM3, FRMD4A, FRMD5, FRZB, GALNT12, GALNTL6, GAPDHS, GFI1B, GIPC2, GJB2, GJB3, GLIS1, GPR160, GPR176, GPR26, GREM2, GRM1, GUCY2D, HAP1, HAR1A, HAS2-AS1, HBBP1, HEPN1, HERC5, HR,
HS3ST1, HTR6, IFITM1, IFNA5, IGFN1, IL7, IL7R, ISLR2, ITK, ITPR3, KANK4, KCNAB1, KCNG1, KCNG4, KCNIP2, KCNJ3, KCNK15, KCNS1, KDF1, KL, KLHL35, LAMP5, LGI3, LHX9, LIF,
LINC00652, LINC02693, LIPG, LMO3, LOC100130992, LOC100270804, LOC283299, LOC283731, LOC339166, LOC339529, LOC494141, LOC646862, LOC653486, LRRC15, LRRC38, LUZP2, LYPD1, MAB21L1, MAK, MARK2P9, MBNL3, MCOLN3, MEOX2, MFSD6L, MIPOL1,
MIR1265, MIR3142, MIR3150A, MIR3150B, MIR31HG, MIR4277, MIR4439, MIR4491, MIR4493, MIR4508, MIR4634, MIR483, MLPH, MMP17, MMP2, MMP24, MMP3, MT1F, MTMR7, MUC12, MYO3A, MYT1, NALF1, NANOG, NCAN,
NDNF, NDST3, NECAB1, NETO2, NIPAL4, NKAIN4, NKD2, NKX2-6, NLGN4Y, NMI, NMS, NODAL, NOXO1, NPL, NPPC, NPR3, NRG3, NRK, NTSR2, NUP210P1, NXPE4, OR10A3, OR1J4, OR2V2, OR52N5,
OTOR, OTP, OTULINL, OVOL1, PADI4, PALM3, PATL2, PCDH10, PCDHB1, PCDHB16, PCDHB17P, PCDHB4, PCP4L1, PCSK1, PDE2A, PDE9A, PENK, PHLDA2, PIK3CD-AS1, PLPP4, PLXDC2, PNPLA5, POU3F4, PRELP, PRR16,
PRR18, PRR35, PRRX2, PTGIS, PTGS1, PTH, PXDN, PYCARD, RAB11FIP4, RAB31, RADX, RARG, RASSF1, RASSF5, RBM11, RESP18, RGS4, RIIAD1, RNASE2, RNF180, ROPN1, RPRML, RPTN, RTBDN, RTL4,
RUNDC3B, SCGB1C1, SCN8A, SEMA6D, SH3GL2, SHISA2, SLC10A4, SLC15A1, SLC17A1, SLC18A3, SLC26A8, SLC36A3, SLC38A11, SLC5A5, SLC6A1, SLC6A15, SLC6A20, SMAGP, SMIM43, SNCA, SNCAIP, SNX16, SP5, SPATA13, SPECC1,
SPINT1, SPMIP2, SPOCK3, SPRR2G, SPTA1, SRGAP3, ST6GAL2, ST8SIA4, STAC2, STC1, STEAP4, SULT4A1, SUSD5, SYK, SYT12, TACR3, TAMALIN, TBC1D8B, TBXT, TCEAL2, TDRD7, TEKTL1, TEX9, THBS4, TIMP4,
TMEM132D, TMEM151B, TMEM213, TMEM233, TNFRSF10A, TNFRSF10A-DT, TNFRSF10C, TNFRSF13C, TNK1, TNP1, TREM2, TRIM36, TRMT5, TRPC5, TRPM6, TTC22, TTC39A, UNC5C, UNC93A, UPK3A, VENTX, VWA3B, VWA5B2, WNT10B, ZEB2,
ZEB2-AS1, ZFP42, ZNF648, ZSWIM2
